# IFT140

Organism: Homo sapiens
Source: Harmonizome dataset Pathway Commons Protein-Protein Interactions
Set type: interacting protein
Association: protein-protein associations from low-throughput or high-throughput protein-protein interaction data
Measurement: association by data aggregation

intraflagellar transport 140. This gene encodes one of the subunits of the intraflagellar transport (IFT) complex A. Intraflagellar transport is involved in the genesis, resorption and signaling of primary cilia. The primary cilium is a microtubule-based sensory organelle at the surface of most quiescent mammalian cells, that receives signals from its environment, such as the flow of fluid, light or odors, and transduces those signals to the nucleus. Loss of the corresponding protein in mouse results in renal cystic disease. [provided by RefSeq, Jun 2012] (NCBI Entrez Gene Database, 9742)

Genes (18):
- HCN1 (hyperpolarization activated cyclic nucleotide gated potassium channel 1)
- HCN4 (hyperpolarization activated cyclic nucleotide gated potassium channel 4)
- NUDC (nuclear distribution C, dynein complex regulator)
- AKAP5 (A-kinase anchoring protein 5)
- UBC (ubiquitin C)
- RANBP2 (RAN binding protein 2)
- RAPGEF4 (Rap guanine nucleotide exchange factor 4)
- CELSR3 (cadherin EGF LAG seven-pass G-type receptor 3)
- PRKAR2A (protein kinase cAMP-dependent type II regulatory subunit alpha)
- IQGAP1 (IQ motif containing GTPase activating protein 1)
- HCN2 (hyperpolarization activated cyclic nucleotide gated potassium and sodium channel 2)
- PRKAR1B (protein kinase cAMP-dependent type I regulatory subunit beta)
- PRKAR2B (protein kinase cAMP-dependent type II regulatory subunit beta)
- RAPGEF3 (Rap guanine nucleotide exchange factor 3)
- HCN3 (hyperpolarization activated cyclic nucleotide gated potassium channel 3)
- PRKAR1A (protein kinase cAMP-dependent type I regulatory subunit alpha)
- PFDN1 (prefoldin subunit 1)
- NEK2 (NIMA related kinase 2)

Link: http://www.ncbi.nlm.nih.gov/gene/9742
